Organism: Arabidopsis thaliana
Source: Gene Ontology annotations
Aspect: molecular function
Evidence codes: IDA direct assay

Genes annotated directly (2):
- TRFL9 (TRF-like 9): enables, IDA PMID:15688221
- TRFL1 (TRF-like 1): enables, IDA PMID:15688221

GO term: DNA binding, bending
The activity of binding selectively and non-covalently to and distorting the original structure of DNA, typically a straight helix, into a bend, or increasing the bend if the original structure was intrinsically bent due to its sequence.
Identifier: GO:0008301
Synonyms: DNA bending activity; DNA bending involving DNA binding
Parent terms: is a DNA binding
